Organism: Homo sapiens
Source: miEAA, miRPathDB GO Biological process mature

microRNAs (45):
- hsa-let-7c-5p
- hsa-miR-101-3p
- hsa-miR-1179
- hsa-miR-126-3p
- hsa-miR-135a-5p
- hsa-miR-135b-5p
- hsa-miR-138-5p
- hsa-miR-140-5p
- hsa-miR-143-3p
- hsa-miR-145-5p
- hsa-miR-149-5p
- hsa-miR-153-3p
- hsa-miR-155-5p
- hsa-miR-186-5p
- hsa-miR-18a-5p
- hsa-miR-200a-3p
- hsa-miR-200b-3p
- hsa-miR-200c-3p
- hsa-miR-203a-3p
- hsa-miR-206
- hsa-miR-221-3p
- hsa-miR-223-3p
- hsa-miR-2277-5p
- hsa-miR-23b-3p
- hsa-miR-26a-5p
- hsa-miR-26b-5p
- hsa-miR-27a-3p
- hsa-miR-27b-3p
- hsa-miR-29a-3p
- hsa-miR-29b-3p
- hsa-miR-29c-3p
- hsa-miR-30a-5p
- hsa-miR-30c-5p
- hsa-miR-33a-5p
- hsa-miR-34a-5p
- hsa-miR-34c-5p
- hsa-miR-410-3p
- hsa-miR-425-5p
- hsa-miR-429
- hsa-miR-451a
- hsa-miR-4678
- hsa-miR-663a
- hsa-miR-9-5p
- hsa-miR-92a-1-5p
- hsa-miR-935

microRNA set: response to hydrogen peroxide
